Organism: Bos taurus
Source: Gene Ontology annotations
Aspect: biological process
Evidence codes: IEA electronic annotation; ISS sequence or structural similarity

Genes annotated directly (1):
- CLIP3 (CAP-Gly domain containing linker protein 3): involved in, ISS; IEA

Further genes annotated to more specific terms (31):
- ANK3 (ankyrin 3)
- ANKLE2 (ankyrin repeat and LEM domain containing 2)
- BANF1 (barrier to autointegration nuclear assembly factor 1)
- CAV1 (caveolin 1)
- CAV2 (caveolin 2)
- CAV3 (caveolin 3)
- CHMP1B (charged multivesicular body protein 1B)
- CHMP3 (charged multivesicular body protein 3)
- CHMP4A (charged multivesicular body protein 4A)
- CHMP4C (charged multivesicular body protein 4C)
- CHMP5 (charged multivesicular body protein 5)
- CHMP6 (charged multivesicular body protein 6)
- DMKN (dermokine)
- EMP2
- FLOT1 (flotillin 1)
- HDAC3 (histone deacetylase 3)
- ILK (integrin linked kinase)
- IQGAP1 (IQ motif containing GTPase activating protein 1)
- LEMD2 (LEM domain nuclear envelope protein 2)
- LRP4 (LDL receptor related protein 4)
- NLGN2 (neuroligin 2)
- NLGN3 (neuroligin 3)
- PACSIN2 (protein kinase C and casein kinase substrate in neurons 2)
- PEX16
- PEX19
- REEP4 (receptor accessory protein 4)
- S100A10 (S100 calcium binding protein A10)
- SPAST (spastin)
- SPTBN1 (spectrin beta, non-erythrocytic 1)
- STX2 (syntaxin 2)
- TLCD2 (TLC domain containing 2)

GO term: membrane biogenesis
A cellular process that results in the biosynthesis of constituent macromolecules, assembly, and arrangement of constituent parts of a membrane.
Identifier: GO:0044091
Parent terms: is a cellular component biogenesis
Child terms with annotated genes: peroxisome membrane biogenesis (2); membrane assembly (29)
